# Adipocytes, Adipose

Organism: Mus musculus
Source: singleCellBase
Tissue: Adipose

Markers, PMID 30265241 (12):
Adipoq, Adrb3, Ca3, Cd36, Cebpa, Fabp4, Fabp5, Hsd11b1, Lpl, Plin1, Pparg, Retn

Markers, PMID 31023895 (3):
- Ca3 (carbonic anhydrase 3)
- dipoq
- Plin1 (perilipin 1)

Markers, PMID 31087498 (7):
Gad2, Vip, Plin1, Pvalb, Sv2c, Gad1, Sst

Markers, PMID 33116305 (5):
Ucp1, Pparg, Ppargc1a, Pde3a, Adipoq

Markers, PMID 33116305 (5):
Adipoq, Pparg, Cish, Ppargc1a, Ucp1

Markers, PMID 33116305 (5):
- Adipoq (adiponectin, C1Q and collagen domain containing)
- Atp5f1e (ATP synthase F1 subunit epsilon)
- Pparg (peroxisome proliferator activated receptor gamma)
- Ppargc1a (peroxisome proliferative activated receptor, gamma, coactivator 1 alpha)
- Ucp1 (uncoupling protein 1 (mitochondrial, proton carrier))

Markers, PMID 33116305 (5):
- Cyp2e1 (cytochrome P450, family 2, subfamily e, polypeptide 1)
- Adipoq (adiponectin, C1Q and collagen domain containing)
- Ppargc1a (peroxisome proliferative activated receptor, gamma, coactivator 1 alpha)
- Pparg (peroxisome proliferator activated receptor gamma)
- Ucp1 (uncoupling protein 1 (mitochondrial, proton carrier))

Markers, PMID 33116305 (5):
Ucp1, Pparg, Adipoq, Ppargc1a, Kng2

Markers, PMID 33116305 (5):
Adipoq, Pparg, Ppargc1a, Ryr1, Ucp1

Markers, PMID 33116305 (5):
Ppargc1a, Pparg, Adipoq, Atp5f1e, Ucp1

Markers, PMID 33116305 (5):
Adipoq Plcb1 Pparg Ppargc1a Ucp1

Markers, PMID 33116305 (5):
- Ppargc1a (peroxisome proliferative activated receptor, gamma, coactivator 1 alpha)
- Dcn (decorin)
- Adipoq (adiponectin, C1Q and collagen domain containing)
- Ucp1 (uncoupling protein 1 (mitochondrial, proton carrier))
- Pparg (peroxisome proliferator activated receptor gamma)

Subtypes: Committed preadipocytes
Papers: Identification of functionally distinct fibro-inflammatory and adipogenic stromal subpopulations in visceral adipose tissue of adult Mouse | Identification of a mesenchymal progenitor cell hierarchy in adipose tissue | Perivascular adipose tissue-derived stromal cells contribute to vascular remodeling during aging | snRNA-seq reveals a subpopulation of adipocytes that regulates thermogenesis
